Organism: Homo sapiens
Source: Enrichr library Jensen TISSUES
Set type: genes or proteins expressed in a tissue or cell type
Resource: http://tissues.jensenlab.org/

Genes (23):
GLRA3, PRKCA, EGFLAM, CTBP2, RS1, RGS9BP, VSX1, PCP2, VEZF1, DNAAF10, TRPM1, SON, MTMR10, NYX, BHLHE23, PITPNM2, RGS11, CABP5, GNB3, CPLX4, GLRA2, GPR179, CACNA1F

Gene list: Bipolar_cell
